Organism: Mus musculus
Source: miEAA, miRWalk GO mature

microRNAs (86):
- mmu-miR-301b-3p
- mmu-miR-142a-3p
- mmu-miR-375-3p
- mmu-miR-141-3p
- mmu-miR-335-5p
- mmu-miR-29b-3p
- mmu-miR-210-3p
- mmu-miR-223-3p
- mmu-miR-200a-3p
- mmu-miR-29a-3p
- mmu-let-7b-5p
- mmu-miR-30e-5p
- mmu-miR-103-3p
- mmu-miR-190a-5p
- mmu-miR-26a-5p
- mmu-miR-298-5p
- mmu-miR-455-3p
- mmu-miR-136-5p
- mmu-miR-106b-5p
- mmu-miR-295-3p
- mmu-miR-101a-3p
- mmu-miR-27a-3p
- mmu-miR-181a-5p
- mmu-miR-291b-3p
- mmu-miR-146a-5p
- mmu-miR-362-5p
- mmu-miR-503-5p
- mmu-miR-29c-3p
- mmu-miR-34c-5p
- mmu-miR-324-3p
- mmu-miR-291a-3p
- mmu-miR-758-3p
- mmu-miR-31-5p
- mmu-miR-200b-3p
- mmu-miR-351-5p
- mmu-miR-7b-5p
- mmu-miR-217-5p
- mmu-miR-122-5p
- mmu-miR-294-3p
- mmu-miR-155-5p
- mmu-miR-340-5p
- mmu-miR-199a-3p
- mmu-miR-425-5p
- mmu-miR-214-3p
- mmu-miR-34b-5p
- mmu-miR-9-5p
- mmu-miR-205-5p
- mmu-miR-297a-5p
- mmu-miR-429-3p
- mmu-miR-145a-5p
- mmu-miR-27b-3p
- mmu-miR-18a-5p
- mmu-miR-34a-5p
- mmu-miR-125b-5p
- mmu-miR-128-3p
- mmu-miR-21a-5p
- mmu-miR-200c-3p
- mmu-miR-124-3p
- mmu-miR-216a-5p
- mmu-miR-133a-3p
- mmu-miR-206-3p
- mmu-miR-149-5p
- mmu-miR-140-5p
- mmu-miR-195a-5p
- mmu-miR-181a-1-3p
- mmu-miR-16-5p
- mmu-mir-483
- mmu-miR-30a-5p
- mmu-miR-24-3p
- mmu-mir-10a
- mmu-miR-449a-5p
- mmu-miR-15a-5p
- mmu-miR-93-5p
- mmu-miR-17-5p
- mmu-miR-19b-3p
- mmu-miR-107-3p
- mmu-miR-10a-5p
- mmu-miR-497a-5p
- mmu-miR-23b-3p
- mmu-miR-184-3p
- mmu-miR-20a-5p
- mmu-miR-137-3p
- mmu-miR-486a-5p
- mmu-miR-1a-3p
- mmu-miR-541-5p
- mmu-miR-302d-3p

microRNA set: GO0008285 negative regulation of cell proliferation
